monoamine oxidase activity
Sus scrofa, Gene Ontology annotations

Catalysis of the reaction: RCH2NHR' + H2O + O2 = RCHO + R'NH2 + H2O2.

Identifier: GO:0097621
Synonyms: amine:oxygen oxidoreductase (deaminating) activity
Parent terms: is a oxidoreductase activity, acting on the CH-NH2 group of donors, oxygen as acceptor
Child terms with annotated genes: primary methylamine oxidase activity (11)
Aspect: molecular function
Evidence codes: IBA biological aspect of ancestor; IEA electronic annotation; ISS sequence or structural similarity

Genes annotated directly (3):
- RNLS (renalase, FAD dependent amine oxidase): enables, IEA
- MAOA (monoamine oxidase A): enables, IEA; ISS; IBA
- MAOB (monoamine oxidase B): enables, IEA; IBA; ISS

Further genes annotated to more specific terms (9):
- AOC2 (amine oxidase copper containing 2)
- VCAM1 (vascular cell adhesion molecule 1)
- AOC1 (amine oxidase copper containing 1)
- LOC110256000 (amine oxidase [copper-containing] 3)
- IL4I1 (interleukin 4 induced 1)
- DAO (D-amino acid oxidase)
- DDO (D-aspartate oxidase)
- LOC100525099 (L-amino-acid oxidase)
- LOC100520329 (amine oxidase [copper-containing] 3)
